Organism: Mus musculus
Source: miEAA, Cellular miRNAome Highly expressed mature

microRNAs (11):
- mmu-let-7c-5p
- mmu-let-7f-5p
- mmu-let-7i-5p
- mmu-miR-100-5p
- mmu-miR-10a-5p
- mmu-miR-10b-5p
- mmu-miR-127-3p
- mmu-miR-22-3p
- mmu-miR-222-3p
- mmu-miR-92a-3p
- mmu-miR-99b-5p

microRNA set: Highly expressed in Mesenchymal stem cell derived adipose tissue
